STAT6 (signal transducer and activator of transcription 6)
Homo sapiens, ChEA3 tissue library, osteoblast

Content: genes co-expressed with the factor in samples of this tissue

Co-expressed genes (300):
ARAP1, MAP3K12, PLA2G6, MTMR9LP, ZSWIM8, MOB3C, UBA7, CRTC1, TBC1D17, CAPN3, LPIN3, CSF1, ACBD4, CALCOCO1, BTN3A1, SYNGAP1, CBX7, NFATC4, CYBC1, CBLN3, ENGASE, RP11-958N24.1, PCED1A, TRANK1, TMEM140,
TTC7A, SLC26A11, C1S, TNFRSF14, HCG4P7, SLC16A5, C1R, C1RL, IL10RB, PISD, OBSL1, MST1, ATG16L2, CYP27A1, TCIRG1, RGL3, HDAC10, NUMA1, GRN, POM121L9P, PNPLA2, IKBKB, PRPF40B, GDPD5, GPR153,
SLC26A6, PHYKPL, LDB1, TMEM198B, TNS2, NYNRIN, METTL25B, ZFP36L1, SH2B1, HLA-H, STK36, HLA-E, SBNO2, FAM167B, TEPSIN, AP000347.4, CEBPB, ZFP36, SLC12A7, NATD1, LTBR, IFT140, SIX5, ADCY4, ABTB1,
SHOX2, VILL, TMEM63A, BMP4, TBKBP1, D2HGDH, NISCH, CDK10, MTHFR, HCG4P11, ALDH3B1, GJD3, MAMDC4, P4HTM, IRF2BPL, ANKRD53, RAB3D, GGT7, KHNYN, CHKB, SLC10A6, CROCC, AVIL, CHKB-CPT1B, PTK2B,
STAT2, ZFTRAF1, ADAM33, LRP10, SRPX, TSC2, PGS1, TMEM79, OSBPL5, GALT, TNRC18, SELENBP1, CD248, CH17-472G23.4, ARHGEF25, JUNB, NR1H3, IRX2-DT, STAT5A, ABCC3, RP11-106M3.2, DYRK1B, IGFBP4, KCNIP2, SGSH,
MIB2, BHMT2, MXRA8, ANKRD24, VPS39, PNPLA7, PIK3R1, WASH2P, ADM, GIGYF1, ZBTB7A, GSTM5, FAM193B, RHBDF1, WDTC1, DGLUCY, CBX6, GSTK1, AP000347.2, ACVRL1, FOXF2, EDA2R, APOD, CES2, TMEM94,
CLSTN3, SECTM1, B3GNT9, CFB, RECQL5, SERPING1, CLU, GRINA, STOM, MASP1, SPIDR, CLCN7, ZFP41, CLDN23, SMARCC2, ADHFE1, RAB11FIP3, CEBPD, TNFSF13B, XPC, TWIST2, POM121L7P, SYPL2, SOD3, RASL11A,
UNC93B1, FBLN2, OSR2, DPT, JMJD7-PLA2G4B, LZTR1, ALDH1A1, CFAP126, CD79B, FBLN1, RP11-78F17.3, PRICKLE3, FTH1P3, ADGRD1, PLXNB2, AP1G2, IDUA, RIPOR3, STRA6, LRRC75B, PYROXD2, MAU2, ATXN7L2, ZNF519P3, ACAD10,
GAA, CLDN7, TGFBR3, PEX6, SLC35E2B, ARSA, WASHC2A, BCL6, PLEKHO2, RANBP10, AKT2, AC114755.3, TYMP, GLDN, C1QTNF1, HEMK1, EEPD1, SAA2-SAA4, PNPLA6, DRAM1, PLEKHA6, MTHFSD, CNNM3, YPEL4, GLUL,
F10, TUBGCP6, TCIM, SERINC2, ADCY3, PLEKHM2, ORAI3, NADSYN1, IRAK3, GFOD3P, JAK3, ADH1B, SOD2, ISL2, STEAP2, TBX4, LY75-CD302, FOXF1, ZC3H7B, EPHB6, HSD11B1, BRINP2, CYP19A1, ZFP36L2, FAM20C,
WASH6P, CYP7B1, NEK9, ZER1, GNPTG, EDNRB, HDAC7, C4A, RGCC, FBXO31, RP11-5A19.5, SLC7A7, CEL, SPATA18, CRABP1, CUL9, RP11-747H12.4, USP19, C3, SIM1, IFITM2, CDC20P1, PITX1, PAQR7, SPIN2A,
FAS, AP5B1, IRS2, FAXDC2, BHLHE22, OAF, CIMAP1B, MLLT6, BTN3A3, SLC25A34, MRNIP, ABHD16A, C10orf105, EML3, SLC48A1, HERC2P3, TNFSF12, CLIC6, TRPV1, NLRC5, POM121L1P, PRCP, OLFM4, TNFAIP2, SNX19P2
